Organism: Rattus norvegicus
Source: Gene Ontology annotations
Aspect: biological process
Evidence codes: IEA electronic annotation; ISO sequence orthology

Genes annotated directly (5):
- Bcl2l13 (Bcl2-like 13): acts upstream of or within, ISO
- Ednra (endothelin receptor type A): involved in, ISO
- Naglu (N-acetyl-alpha-glucosaminidase): acts upstream of or within, ISO
- Ryr2 (ryanodine receptor 2): acts upstream of or within, ISO
- Smad4 (SMAD family member 4): involved in, IEA; ISO

GO term: left ventricular cardiac muscle tissue morphogenesis
The process in which the anatomical structures of left cardiac ventricle muscle are generated and organized.
Identifier: GO:0003220
Synonyms: left ventricular myocardium morphogenesis
Parent terms: is a ventricular cardiac muscle tissue morphogenesis; part of cardiac left ventricle morphogenesis
